# M.vrpaaap

Organism: Caenorhabditis elegans
Source: Alliance of Genome Resources curated wild-type expression

post-embryonic cell of pedigree M.vrpaaap

Genes expressed here (2):
- sem-2 (Transcription factor sem-2): (Nematoda Life Stage, in situ reporter) PMID:21307099
- lin-12 (lin-12/Notch intracellular domain): (Nematoda Life Stage, in situ reporter) PMID:24512688

Identifier: WBbt:0007200
Parent terms: is a post-embryonic cell
